Organism: Homo sapiens
Source: Harmonizome dataset InterPro Predicted Protein Domain Annotations
Set type: protein domain
Association: protein-protein domain associations by sequence similarity to domain signatures
Measurement: association by computational motif search

Genes (12):
- APRT (adenine phosphoribosyltransferase)
- HPRT1 (hypoxanthine phosphoribosyltransferase 1)
- PPAT (phosphoribosyl pyrophosphate amidotransferase)
- PRPS1 (phosphoribosyl pyrophosphate synthetase 1)
- PRPS1L1 (phosphoribosyl pyrophosphate synthetase 1 like 1)
- PRPS2 (phosphoribosyl pyrophosphate synthetase 2)
- PRPSAP1 (phosphoribosyl pyrophosphate synthetase associated protein 1)
- PRPSAP2 (phosphoribosyl pyrophosphate synthetase associated protein 2)
- PRTFDC1 (phosphoribosyl transferase domain containing 1)
- UCKL1 (uridine-cytidine kinase 1 like 1)
- UMPS (uridine monophosphate synthetase)
- UPRT (uracil phosphoribosyltransferase homolog)

Set: Phosphoribosyltransferase-like
Link: https://www.ebi.ac.uk/interpro/entry/IPR029057
